Organism: Mus musculus
Source: miEAA, miRPathDB WikiPathways mature

microRNAs (8):
- mmu-miR-125a-5p
- mmu-let-7e-5p
- mmu-miR-3081-3p
- mmu-miR-2139
- mmu-miR-1839-5p
- mmu-miR-29b-2-5p
- mmu-miR-146a-5p
- mmu-miR-410-5p

microRNA set: Cytokines and Inflammatory Response
